Organism: Homo sapiens
Source: miEAA, NPInter mature

microRNAs (53):
hsa-miR-106a-3p, hsa-miR-106b-3p, hsa-miR-1249-3p, hsa-miR-1297, hsa-miR-132-3p, hsa-miR-1322, hsa-miR-134-5p, hsa-miR-136-3p, hsa-miR-139-3p, hsa-miR-140-3p, hsa-miR-144-3p, hsa-miR-155-3p, hsa-miR-185-3p, hsa-miR-199a-5p, hsa-miR-199b-5p, hsa-miR-205-5p, hsa-miR-20b-3p, hsa-miR-212-5p, hsa-miR-217-5p, hsa-miR-219a-5p, hsa-miR-26a-2-3p, hsa-miR-26b-3p, hsa-miR-28-3p, hsa-miR-296-3p, hsa-miR-299-3p,
hsa-miR-302a-3p, hsa-miR-302b-3p, hsa-miR-302d-3p, hsa-miR-302e, hsa-miR-323a-3p, hsa-miR-328-3p, hsa-miR-330-3p, hsa-miR-346, hsa-miR-361-3p, hsa-miR-365a-3p, hsa-miR-365b-3p, hsa-miR-3681-3p, hsa-miR-372-3p, hsa-miR-373-3p, hsa-miR-4306, hsa-miR-4330, hsa-miR-4644, hsa-miR-486-3p, hsa-miR-502-5p, hsa-miR-519d-3p, hsa-miR-520a-5p, hsa-miR-520b-3p, hsa-miR-520c-3p, hsa-miR-520d-5p, hsa-miR-520e-3p,
hsa-miR-526b-3p, hsa-miR-576-3p, hsa-miR-93-3p

microRNA set: ECHDC2
